regulation of mitotic cell cycle, embryonic
Xenopus tropicalis, Gene Ontology annotations

Any process that modulates the frequency, rate or extent of replication and segregation of genetic material in the embryo.

Identifier: GO:0009794
Synonyms: embryonic mitotic cell cycle modulation; embryonic mitotic cell cycle regulation; modulation of embryonic mitotic cell cycle progression; regulation of embryonic mitotic cell cycle; regulation of embryonic mitotic cell cycle progression; regulation of progression through embryonic mitotic cell cycle
Parent terms: is a regulation of mitotic cell cycle
Regulates: regulates mitotic cell cycle, embryonic
Aspect: biological process
Evidence codes: IEA electronic annotation

Genes annotated directly (1):
- XB5832479 (provisional ortholog of cell division cycle 25C): acts upstream of or within, IEA
